microRNA set: SEH1L
Species: Homo sapiens
Database: miEAA, NPInter precursor

microRNAs (3):
hsa-mir-137, hsa-mir-194-2, hsa-mir-6838
